Relations of Homo sapiens GRB10 in MSigDB transcription factor motif sets, through Pathway Commons

GRB10 has its expression controlled by ETS2; GFI1; MEIS1; POU3F1; STAT5A; STAT5B.